Organism: Mus musculus
Source: Gene Ontology annotations
Aspect: biological process
Evidence codes: IEA electronic annotation; ISO sequence orthology

Genes annotated directly (1):
- Terf1 (telomeric repeat binding factor 1): involved in, IEA; ISO

GO term: negative regulation of establishment of RNA localization to telomere
Any process that stops, prevents or reduces the frequency, rate or extent of establishment of RNA localization to telomere.
Identifier: GO:1904911
Synonyms: down regulation of establishment of RNA localisation to telomere; down regulation of establishment of RNA localization to telomere; down-regulation of establishment of RNA localisation to telomere; down-regulation of establishment of RNA localization to telomere; downregulation of establishment of RNA localisation to telomere; downregulation of establishment of RNA localization to telomere
Parent terms: is a negative regulation of biological process; is a regulation of establishment of RNA localization to telomere
Regulates: negatively regulates establishment of RNA localization to telomere
